Organism: Macaca mulatta
Source: Gene Ontology annotations
Aspect: molecular function
Evidence codes: IBA biological aspect of ancestor; IEA electronic annotation

Genes annotated directly (2):
- QPCT: enables, IBA; IEA
- QPCTL: enables, IBA; IEA

GO term: glutaminyl-peptide cyclotransferase activity
Catalysis of the reaction: N-terminal L-glutaminyl-[peptide] = N-terminal 5-oxo-L-prolyl-[peptide] + NH4+.
Identifier: GO:0016603
Parent terms: is a aminoacyltransferase activity; is a catalytic activity, acting on a protein
